# ZNF606 human tf ARCHS4 coexpression

Organism: Homo sapiens
Source: Enrichr library ARCHS4 TFs Coexp
Set type: genes whose expression correlates most with the named gene across public RNA-seq samples
Resource: http://amp.pharm.mssm.edu/archs4

Genes (299):
TOX TRIM36 TRIM13 NRXN3 TUBA1A ZNF813 RP11-104G3.2 WASF1 PJA1 ZNF138 MRPL42 IZUMO2 ZNF300 ZNF253 KIFAP3 CREB1 LRRC74BNL BAZ2B KIAA1958 TLL2 TUBB2B TUT4 RABL2A TERF2IP ZNF594
C18orf32 STAU2 ACVR2A FZD3 SEC61A2 WDR47 HCAR1 RO60 MAGED2 TVP23C LCOR ZNF559-ZNF177 ZNF549 FANCF FSD1L NDST3 ZNF454 MORN4 AKAP9 ZDHHC15 OR7D2 ARMH4 FOXP2 YWHAQ NIPSNAP1
MAP2 DAAM1 ATAD2B TTYH1 GAD1 NHSL1 AL365202.1 GDAP1L1 DHX9P1 DRC8 EPHA4 BLCAP SSBP2 ZNF254 RIMKLB SPAG16 PNISR MLLT11 ZNF426 RP11-307A17.2 EFCAB6 ZNF667 RRAGB DLX1 GABRA2
PPIP5K2 TMSB15A FXYD6 MYEF2 RAD54L2 RP11-54D18.2 ZNF738 ZNF708 ZNF84 ERV3-1 RP11-208G20.2 MARCHF6 JPT1 NOVA1 AL645728.1 LRRC40 NARF ZFP1 LCORL PPP1R9A SMARCE1 KLHL25 TBCK TEX9 PODNL1
SANBR ZNF730 CTD-2542C24.2 PSPHP1 HSDL1 SLC16A14 WSB1 PIK3R3 MAGED1 TUBB3 RP11-17M15.2 TUBB2BP1 CRMP1 ZNF791 DPYSL4 FAUP2 ZNF273 MAGEH1 TMEM35A ZNF714 ZNF610 UBE2Q2P2 GSTA4 ZC2HC1A PFN2
MAGED4 EFHC1 PCDHA9 SP9 AASDHPPT MINDY2 LINC00674 ACTL6B SLC35E2A SPATA7 AC131263.1 KLHL9 RP11-560B16.5 CDH2 TMEM169 CCDC38 TRO ZSCAN30 FBXO21 ZNF221 ATF7IP BTF3L4 GET1 CTNNA2 VEZT
BNIP3P1 ST8SIA2 TTC3 ZNF285 INA FOXG1 ELAVL4 DPYSL2 ZBTB8B ZNF43 ZNF404 ZNF713 PNMA8A KBTBD6 CCDC88A DLL1 PAFAH1B3 NREP ZNF416 PAIP2 DLX5 ZNF674 EFCAB7 TSPAN3 HNRNPDL
PCDHA6 FER1L5 EFR3B PCDHB2 DDAH2 GDAP1 CLVS1 ZKSCAN1 ZNF382 SFTA3 BEX4 EPM2AIP1 UGGT2 NOL4 MAPK10 ZNF570 SRP14 MAGED4B NUDT11 DPYSL5 ANKRD46 ZNF793 TUBB2A ZNF613 TAGLN3
ZNF91 KLHDC2 ELAVL2 TIA1 KLHL11 KLHL7 MTF2 TP53BP1 FAM13C POU3F3 SETBP1 WDR19 PNMA1 ZNF737 DRAXIN SOX6 WNK3 CTD-3006G17.2 C8orf44-SGK3 DDX5 C2orf81 GRIA1 RANBP17 RAB2A ZNF585A
DDX50P1 CTC-338M12.13 LUC7L RP3-449O17.1 ZNF419 ZNF627 ZNF626 GUSBP2 MAP1B COX5BP6 C1orf167 PGBD4P1 ZNF260 RSPRY1 CTB-50E14.5 HSD11B1L CXADR LRRC49 FNBP1L SOX4 SRGAP3 ZNF462 N4BP2 FEZ1 CFAP91
FAM229B BEX1 IFT81 ATAT1 GNG2 ZNF292 ZNF660 CRB1 USP11 CSTPP1 NEK1 STMN1 AMN1 ZNF677 NECTIN4-AS1 IP6K2 PHF21B SOX11 RP11-124L9.1 ZNF286B BNIP3 RCN2 ANKRD36B KDM5B CCDC90B
ABI2 C17orf100 CBX5 CD200 DZANK1 ATXN10 DCC ZNF195 SNAPC3 MBD5 MPPED2 LINC02210 HDAC2 DZIP3 SRP9 PCDHGB6 CHD7 MACROH2A2 CCNJ PGAP1 TCTN2 USP33 ZNF583 BNIP3P26
